rRNA methyltransferase activity (GO:0008649)
Caenorhabditis elegans, WormEnrichr library Coexpression Predicted GO Molecular Function 2018

Set type: genes predicted for the term from their co-expression with genes already linked to it

Genes (178):
lin-54, str-250, hrpa-1, str-256, ifg-1, cdc-73, ubc-18, dpy-27, rnp-3, luc-7L, popl-4, rsp-8, crn-1, nap-1, dos-1, C55A1.1, cfim-1, pot-1, F10E9.4, F54E7.9, sys-1, nfyb-1, ceh-21, epg-9, pola-1,
lsm-1, fkb-1, fox-1, chk-1, exos-7, sel-12, str-88, C34E10.10, mog-2, frh-1, rpb-5, asp-19, let-767, eme-1, R119.5, Y39G8B.2, snu-13, ekl-4, cpf-2, lsy-22, pbrm-1, dpy-30, maea-1, M02B7.2, str-101,
pmlr-1, C53A5.17, C01G10.9, ced-10, rnh-1.0, lhpp-1, apc-11, ash-2, elof-1, lsm-5, csn-5, rpb-12, tbb-2, rsp-4, riok-2, unc-61, W09C3.4, dhhc-10, rbx-1, orc-2, cyk-4, emg-1, ife-2, htz-1, tipn-1,
prp-40, let-418, nuaf-6, F56C11.3, sex-1, vhl-1, sms-2, his-72, snr-5, str-136, C06E1.9, brc-1, hlh-14, uaf-2, ZK1127.4, C56E6.2, tig-3, rsp-3, rfc-3, trpp-5, pro-2, ltah-1.1, Y48A6B.3, wrm-1, Y54G11A.9,
rpb-11, snr-3, cks-1, mig-2, ceh-39, hadb-1, pab-2, sek-3, C47G2.3, rpb-7, lsm-4, sec-61.B, mdt-18, str-217, Y54E10A.10, Y17G7B.18, sld-5, F26D11.1, bli-5, snr-7, arf-1, rib-2, ubc-16, rnf-121, ZK795.3,
rpb-10, let-381, arx-3, rpb-6, sucl-1, taf-7.1, snrp-3, mgl-1, rnf-126, mdt-10, garr-1, arx-7, ceh-38, isp-1, rib-1, gpch-1, T07F10.3, rnp-7, Y61A9LA.10, snr-1, rsp-2, kin-19, T10B5.4, rpoa-49, lsy-2,
emb-30, ubc-3, fkb-2, sqv-3, epc-1, R04A9.7, cgp-1, ceh-16, oxi-1, rsp-6, sec-61.G, cyd-1, let-19, zmp-1, gna-1, ZK1053.7, cec-4, mom-5, lin-40, rpb-8, thoc-5, R08D7.7, nst-1, inx-2, F45H10.2,
lsm-3, rnp-2, lin-26
